GO term: extracellular vesicle
Species: Mus musculus
Database: Gene Ontology annotations
Description: Any vesicle that is part of the extracellular region.
Identifier: GO:1903561
Parent terms: is a vesicle; is a extracellular membrane-bounded organelle
Child terms with annotated genes: extracellular exosome (111); prominosome (2); microvesicle (12)
Aspect: cellular component
Evidence codes: EXP inferred from experiment; IBA biological aspect of ancestor; IDA direct assay; IEA electronic annotation; ISO sequence orthology; ISS sequence or structural similarity

Genes annotated directly (9):
- Apoa1 (apolipoprotein A-I): is active in, IBA
- Apoa4 (apolipoprotein A-IV): is active in, IBA
- Apoa5 (apolipoprotein A-V): is active in, IBA
- Apoe (apolipoprotein E): is active in, IBA | located in, ISS; IEA; ISO
- Arc (activity regulated cytoskeletal-associated protein): located in, ISS; ISO
- Arrdc4 (arrestin domain containing 4): located in, IDA PMID:27462458
- Peg10 (paternally expressed 10): is active in, IDA PMID:34413232 | located in, IDA PMID:30951545
- Phospho1 (phosphatase, orphan 1): located in, EXP PMID:17227223; IEA
- Slc11a2 (solute carrier family 11 (proton-coupled divalent metal ion transporters), member 2): located in, IDA PMID:27462458; IEA; ISO

Genes annotated directly: located in, ISS; IEA; ISO (4):
Pmel, Arrdc1, Has2, Hexd

Further genes annotated to more specific terms (122):
Abcb6 Ace Actg1 Acy1 Adam15 Ago2 Ahnak Alb Aldoa Anpep Anxa1 Anxa2 Aoc1 Aoc1l1 Aoc1l2 Aoc1l3 Ap3b1 Ap3d1 Aqp1 Aqp2 Asah2 Bag6 Bhmt Bloc1s5 Bloc1s6
Ca4 Cd274 Cd47 Cd63 Cd81 Cd86 Cd9 Clic1 Cubn Ddx11 Defb1 Defb15 Defb34 Dicer1 Dtnbp1 Egf Epcip Fasl Fn1 Gars1 Gm7324 Gprc5a Gprc5b Gprc5c Gprc5d
H3c1 H4c1 Hnrnpa2b1 Hspa4 Hspa8 Hspd1 Icam1 Ide Ist1 Itga2b Kif12 Krt13 Lamp2 Mir106a Mir106b Mir16-1 Mir16-2 Mir17 Mir195a Mir20a Mir20b Mir26a-1 Mir26a-2 Mir26b Mir451a
Muc1 Myoc Naglu Nsun2 Pdcd6ip Pkd1 Pkd2 Pkhd1 Plaa Podxl Ppfia3 Prom1 Prom2 Qsox1 Rab11a Rab4a Rab5b Rap2b Rbmx Rbmxl1 Scnn1a Scnn1b Scnn1g Sdcbp Serpina5
Serpinb3a Serpinb3b Serpinb3c Serpinb3d Serpine1 Slc12a1 Slc12a3 Slc26a4 Slc2a4 Slc30a3 Slc9a3 Snapin Snx18 Sord Sri Syt4 Tfrc Tmem98 Tsg101 Vasn Xpnpep2 Ybx1
